hsa-miR-325
Homo sapiens, Harmonizome dataset TargetScan Predicted Conserved microRNA Targets

microRNA 325. microRNAs (miRNAs) are short (20-24 nt) non-coding RNAs that are involved in post-transcriptional regulation of gene expression in multicellular organisms by affecting both the stability and translation of mRNAs. miRNAs are transcribed by RNA polymerase II as part of capped and polyadenylated primary transcripts (pri-miRNAs) that can be either protein-coding or non-coding. The primary transcript is cleaved by the Drosha ribonuclease III enzyme to produce an approximately 70-nt stem-loop precursor miRNA (pre-miRNA), which is further cleaved by the cytoplasmic Dicer ribonuclease to generate the mature miRNA and antisense miRNA star (miRNA*) products. The mature miRNA is incorporated into a RNA-induced silencing complex (RISC), which recognizes target mRNAs through imperfect base pairing with the miRNA and most commonly results in translational inhibition or destabilization of the target mRNA. The RefSeq represents the predicted microRNA stem-loop. [provided by RefSeq, Sep 2009] (NCBI Entrez Gene Database, 442899)

Link: http://www.targetscan.org/cgi-bin/targetscan/vert_70/targetscan.cgi?mirg=hsa-miR-325
Set type: microRNA
Association: target gene-microRNA associations predicted using conserved miRNA seed sequences
Measurement: association by computational motif search

Genes (74):
ARL1, HNRNPH3, PACC1, CBX4, STK38L, GRIA4, ARL14, SLC6A4, GANC, PPTC7, LDAH, TMCC1, TTLL7, MPL, ATXN1L, PLD1, CELF1, CSNK1A1, RIMS1, MGST3, SLC49A4, CRK, FAM227A, KLF9, TPPP,
USP14, ATP1B1, CDH2, ABRAXAS2, NEXN, LRRC58, TNIK, ADAMTS1, PPM1A, MPHOSPH8, SLC40A1, PHC3, DDX5, ISL1, HIRA, VAMP2, TLE4, KIAA1549, ZBED4, SGCD, NEXMIF, ANKRD28, MEX3A, SLC7A1, SPIRE1,
RAD23B, BEND4, IGFBP3, SMCHD1, H3-3B, ALG9, ARHGEF12, EPHA3, CSRNP2, RBM41, SENP6, TLL1, QSER1, RIMKLB, LIN54, USF3, CCDC6, FRMPD4, SLAIN2, RIMBP2, SHANK2, SLC25A53, CADM2, PLXNA1
